Organism: Caenorhabditis elegans
Source: WormEnrichr library Coexpression Predicted GO Biological Process 2018
Set type: genes predicted for the term from their co-expression with genes already linked to it

Genes (200):
abi-1, acly-2, aka-1, algn-8, ani-1, ani-2, apx-1, atx-3, C01F1.6, cdc-25.1, cdc-48.1, cdk-2, cdt-2, cec-10, ced-3, cept-2, cgh-1, chc-1, chin-1, chl-1, clh-5, clk-2, cpar-1, cpb-1, cpb-3,
cpg-1, cpg-2, crml-1, csr-1, cul-3, cye-1, cyld-1, cyp-31A2, cyp-31A3, dab-1, dagl-2, daz-1, dna-2, dog-1, dro-1, drp-1, ect-2, efa-6, egg-4, egg-5, eif-2A, elli-1, F25G6.9, F26F2.7, F44E7.4,
gex-3, gfat-1, gfat-2, gla-3, gld-1, gld-3, gld-4, glh-2, glp-1, gon-14, gpd-1, gpd-4, hcp-1, him-6, hmg-12, hmp-2, hop-1, hpo-9, hrde-1, hrpk-1, hxk-1, icp-1, ife-3, ifet-1, ikke-1,
ima-1, ima-2, imb-3, ints-2, inx-22, K12D12.5, kars-1, kca-1, kin-4, klp-19, lat-1, let-711, let-99, lex-1, lin-36, lin-41, lin-45, M04F3.5, marc-3, meg-1, meg-2, mel-28, mes-1, mex-1, mex-5,
mex-6, mre-11, mrp-4, mrp-7, msh-6, mut-7, natc-1, nfx-1, nhl-2, nmy-2, nos-1, nos-3, npp-10, npp-14, npp-3, npp-7, npp-9, nprt-1, ntl-2.2, num-1, oma-2, orc-1, par-3, par-4, pgap-1,
plk-1, plk-2, pold-1, pole-1, prg-1, psme-4, ptr-2, puf-3, puf-5, puf-6, puf-8, pup-2, pygl-1, rcor-1, rga-3, rga-4, rict-1, rme-2, rml-1, rnp-8, rpn-1, rpn-2, rpn-5, rsa-2, rtel-1,
samp-1, sdha-2, sel-5, sep-1, slfl-5, snpc-1.2, spe-39, spn-4, sqv-1, sqv-2, sqv-5, sqv-7, srgp-1, such-1, sun-1, sup-17, szy-4, T05H10.1, T09F3.2, T12C9.7, taf-6.2, tbc-2, tbc-20, tbcd-1, tdc-1,
tpxl-1, uba-1, uba-2, ufd-3, unc-71, usip-1, usp28, vacl-14, vbh-1, vha-7, vps-35, wago-4, wee-1.3, wip-1, wrn-1, wve-1, xpc-1, xpf-1, Y57A10A.31, zif-1, zipt-7.1, ZK973.1, zwl-1, zyg-11, zyg-9

Gene list: negative regulation of cellular protein metabolic process (GO:0032269)
